# oxidoreductase activity, acting on the CH-CH group of donors (GO:0016627)

Organism: Homo sapiens
Source: miEAA, GO Annotations indirect mature

microRNAs (26):
- hsa-miR-371a-3p
- hsa-miR-371b-3p
- hsa-miR-519e-3p
- hsa-miR-6864-5p
- hsa-miR-597-5p
- hsa-miR-575
- hsa-miR-505-5p
- hsa-miR-3179
- hsa-miR-4676-5p
- hsa-miR-515-3p
- hsa-miR-448
- hsa-miR-4717-3p
- hsa-miR-153-3p
- hsa-miR-4710
- hsa-miR-4267
- hsa-miR-939-5p
- hsa-miR-6827-5p
- hsa-miR-1343-5p
- hsa-miR-199b-5p
- hsa-miR-592
- hsa-miR-33b-3p
- hsa-miR-4480
- hsa-miR-7855-5p
- hsa-miR-218-5p
- hsa-miR-199a-5p
- hsa-miR-7515
